Organism: Rattus norvegicus
Source: Rat Genome Database disease ontology annotations
Evidence codes: ISO sequence orthology

Genes annotated directly (1):
- Akr1d1 (aldo-keto reductase family 1, member D1): ISO from ClinVar PMID:15030995

Further genes annotated to more specific terms (5):
Abcd3, Acox2, Amacr, Cyp7b1, Hsd3b7

Disease: congenital bile acid synthesis defect
A steroid inherited metabolic disorder characterized by abnormal conversion of cholesterol into bile acids which occurs predominantly in the liver.
Identifier: DOID:0050674
Synonyms: CBA; cholestasis with delta(4)-3-oxosteroid-5-beta-reductase deficiency
Parent terms: is a physical disorder; is a cholestasis; is a steroid inherited metabolic disorder
Child terms with annotated genes: congenital bile acid synthesis defect 5 (1); congenital bile acid synthesis defect 6 (1); congenital bile acid synthesis defect 4 (1); congenital bile acid synthesis defect 2 (1); congenital bile acid synthesis defect 3 (1); congenital bile acid synthesis defect 1 (1)
